positive regulation of telomere capping
Gallus gallus, Gene Ontology annotations

Any process that activates or increases the frequency, rate or extent of telomere capping.

Identifier: GO:1904355
Synonyms: positive regulation of telomere end protection; up regulation of telomere capping; up regulation of telomere end protection; up-regulation of telomere capping; up-regulation of telomere end protection; upregulation of telomere capping
Parent terms: is a positive regulation of telomere maintenance; is a regulation of telomere capping
Regulates: positively regulates telomere capping
Aspect: biological process
Evidence codes: IBA biological aspect of ancestor; IEA electronic annotation

Genes annotated directly (4):
- NABP2 (nucleic acid binding protein 2): involved in, IEA
- RTEL1 (regulator of telomere elongation helicase 1): involved in, IEA
- TNKS2 (tankyrase 2): involved in, IBA; IEA
- TNKS (tankyrase): involved in, IBA; IEA
